# abnormal ileum morphology

Organism: Mus musculus
Source: Mouse Genome Informatics, Mammalian Phenotype annotations of single-gene genotypes

any structural anomaly of the portion of the small intestine that extends from the jejunum to the colon

Genes whose perturbation gives this phenotype (19):
- Ak4 (adenylate kinase 4): Ak4<em1(IMPC)Kmpc>/Ak4<em1(IMPC)Kmpc>
- Alkbh1 (alkB homolog 1, histone H2A dioxygenase): Alkbh1<tm1b(EUCOMM)Hmgu>/Alkbh1<+>
- Bcr (BCR activator of RhoGEF and GTPase): Bcr<tm1Hkp>/Bcr<tm1Hkp> PMID:7889565
- Cadps2 (Ca2+-dependent activator protein for secretion 2): Cadps2<em1(IMPC)Rbrc>/Cadps2<em1(IMPC)Rbrc>
- Cdkn1c (cyclin dependent kinase inhibitor 1C): Cdkn1c<tm1Bbd>/Cdkn1c<tm1Bbd> PMID:9136926; Cdkn1c<tm1Sje>/Cdkn1c<tm1Sje> PMID:9144284
- Clcn3 (chloride channel, voltage-sensitive 3): Clcn3<tm1Suc>/Clcn3<tm1Suc> PMID:12059962
- Ctsd (cathepsin D): Ctsd<tm1Cptr>/Ctsd<tm1Cptr> PMID:7641679
- Dnal1 (dynein, axonemal, light chain 1): Dnal1<tm1.1(KOMP)Vlcg>/Dnal1<+>
- Epcam (epithelial cell adhesion molecule): Epcam<tm1.2Msiv>/Epcam<tm1.2Msiv> PMID:24337010
- Fam227b (family with sequence similarity 227, member B): Fam227b<em1(IMPC)Ccpcz>/Fam227b<em1(IMPC)Ccpcz>
- Fermt1 (fermitin family member 1): Fermt1<tm1Ref>/Fermt1<tm1Ref> PMID:19057668
- Fpr3 (formyl peptide receptor 3): Fpr3<tm1b(EUCOMM)Hmgu>/Fpr3<tm1b(EUCOMM)Hmgu>
- Inpp5d (inositol polyphosphate-5-phosphatase D): Inpp5d<tm1Rkh>/Inpp5d<tm1Rkh> PMID:21640975
- Nkx2-3 (NK2 homeobox 3): Nkx2-3<tm1Hha>/Nkx2-3<tm1Hha> PMID:10207146
- Psmb11 (proteasome (prosome, macropain) subunit, beta type, 11): Psmb11<em1(IMPC)Ccpcz>/Psmb11<em1(IMPC)Ccpcz>
- Ptk6 (PTK6 protein tyrosine kinase 6): Ptk6<tm1Aty>/Ptk6<tm1Aty> PMID:16782882
- Trim71 (tripartite motif-containing 71): Trim71<tm1.1(KOMP)Vlcg>/Trim71<+>
- Txnip (thioredoxin interacting protein): Txnip<tm1Yu>/Txnip<tm1Yu> PMID:15723808
- Uggt2 (UDP-glucose glycoprotein glucosyltransferase 2): Uggt2<tm1b(KOMP)Wtsi>/Uggt2<tm1b(KOMP)Wtsi>

Further genes annotated to more specific terms (14):
- Arhgap17 (Rho GTPase activating protein 17)
- Cftr (CF transmembrane conductance regulator)
- Cldn15 (claudin 15)
- Dennd5b (DENN domain containing 5B)
- Gpx1 (glutathione peroxidase 1)
- Id2 (inhibitor of DNA binding 2)
- Kit (Kit proto-oncogene receptor tyrosine kinase)
- Lpo (lactoperoxidase)
- Ret (ret proto-oncogene)
- Slc29a3 (solute carrier family 29 (nucleoside transporters), member 3)
- Slc9a8 (solute carrier family 9 (sodium/hydrogen exchanger), member 8)
- Tlx2 (T cell leukemia, homeobox 2)
- Tmem248 (transmembrane protein 248)
- Trp73 (transformation related protein 73)

Identifier: MP:0002581
Parent terms: is a abnormal small intestine morphology
Child terms with annotated genes: enlarged ileum (4); distended ileum (7); abnormal ileum crypts of Lieberkuhn morphology (2); abnormal ileal goblet cell morphology (3)
